microRNA set: negative regulation of type B pancreatic cell development
Species: Homo sapiens
Database: miEAA, miRPathDB GO Biological process mature

microRNAs (1):
hsa-miR-744-5p
